Organism: Mus musculus
Source: Gene Ontology annotations
Aspect: biological process
Evidence codes: IEA electronic annotation; IGI genetic interaction; ISO sequence orthology

Genes annotated directly (2):
- Atoh1 (atonal bHLH transcription factor 1): involved in, IGI with UniProtKB:Q10574 PMID:32665354
- Pitx3 (paired-like homeodomain transcription factor 3): involved in, ISO; IEA

Further genes annotated to more specific terms (59):
- Abcc8 (ATP-binding cassette, sub-family C member 8)
- Adcyap1 (adenylate cyclase activating polypeptide 1)
- Ascl2 (achaete-scute family bHLH transcription factor 2)
- Atf5 (activating transcription factor 5)
- Bmp4 (bone morphogenetic protein 4)
- Cdkn2b (cyclin dependent kinase inhibitor 2B)
- Cers2 (ceramide synthase 2)
- Cntf (ciliary neurotrophic factor)
- Cntfr (ciliary neurotrophic factor receptor)
- Ctnnb1 (catenin beta 1)
- Cysltr2 (cysteinyl leukotriene receptor 2)
- Daam2 (dishevelled associated activator of morphogenesis 2)
- Dab1 (disabled 1)
- Dicer1 (dicer 1, ribonuclease type III)
- Dll3 (delta like canonical Notch ligand 3)
- Dlx1 (distal-less homeobox 1)
- Dlx2 (distal-less homeobox 2)
- Drd3 (dopamine receptor D3)
- Dusp10 (dual specificity phosphatase 10)
- F2 (coagulation factor II)
- Fas (Fas cell surface death receptor)
- Fgfr3 (fibroblast growth factor receptor 3)
- Gdpd2 (glycerophosphodiester phosphodiesterase domain containing 2)
- Gpr37l1 (G protein-coupled receptor 37-like 1)
- Hes1 (hes family bHLH transcription factor 1)
- Hes5 (hes family bHLH transcription factor 5)
- Hmga2 (high mobility group AT-hook 2)
- Id2 (inhibitor of DNA binding 2)
- Id4 (inhibitor of DNA binding 4)
- Idh2 (isocitrate dehydrogenase 2 (NADP+), mitochondrial)
- Kdm4a (lysine (K)-specific demethylase 4A)
- Ldlr (low density lipoprotein receptor)
- Lin28a (lin-28 homolog A)
- Lingo1 (leucine rich repeat and Ig domain containing 1)
- Mbd1 (methyl-CpG binding domain protein 1)
- Mecp2 (methyl CpG binding protein 2)
- Mfn2 (mitofusin 2)
- Mycn (Mycn proto-oncogene, bHLH transcription factor)
- Negr1 (neuronal growth regulator 1)
- Nf1 (neurofibromin 1)
- Nkx6-1 (NK6 homeobox 1)
- Nkx6-2 (NK6 homeobox 2)
- Nog (noggin)
- Notch1 (notch 1)
- Nr1d1 (nuclear receptor subfamily 1, group D, member 1)
- Nr2e1 (nuclear receptor subfamily 2, group E, member 1)
- Ntm (neurotrimin)
- Ntrk3 (neurotrophic tyrosine kinase, receptor, type 3)
- Opcml (opioid binding protein/cell adhesion molecule-like)
- Ptn (pleiotrophin)
- Rnf10 (ring finger protein 10)
- Sirt2 (sirtuin 2)
- Ski (ski proto-oncogene)
- Sox10 (SRY (sex determining region Y)-box 10)
- Sox11 (SRY (sex determining region Y)-box 11)
- Tert (telomerase reverse transcriptase)
- Tmem98 (transmembrane protein 98)
- Trem2 (triggering receptor expressed on myeloid cells 2)
- Tspo (translocator protein)

GO term: negative regulation of gliogenesis
Any process that stops, prevents, or reduces the frequency, rate or extent of gliogenesis, the formation of mature glia.
Identifier: GO:0014014
Synonyms: down regulation of gliogenesis; down-regulation of gliogenesis; downregulation of gliogenesis
Parent terms: is a regulation of gliogenesis; is a negative regulation of neurogenesis
Regulates: negatively regulates gliogenesis
Child terms with annotated genes: negative regulation of glial cell differentiation (36); negative regulation of glial cell proliferation (22); negative regulation of oligodendrocyte progenitor proliferation (4)
